# positive regulation of histone H3-K27 methylation (GO:0061087)

Organism: Homo sapiens
Source: miEAA, GO Annotations indirect mature

microRNAs (76):
hsa-miR-103a-3p, hsa-miR-107, hsa-miR-1226-5p, hsa-miR-1256, hsa-miR-125a-5p, hsa-miR-136-3p, hsa-miR-141-3p, hsa-miR-1470, hsa-miR-15a-5p, hsa-miR-15b-5p, hsa-miR-16-5p, hsa-miR-195-5p, hsa-miR-200a-3p, hsa-miR-211-3p, hsa-miR-217-5p, hsa-miR-26a-5p, hsa-miR-3153, hsa-miR-3154, hsa-miR-3179, hsa-miR-34c-3p, hsa-miR-3616-3p, hsa-miR-3619-3p, hsa-miR-424-5p, hsa-miR-4264, hsa-miR-4270,
hsa-miR-4271, hsa-miR-4286, hsa-miR-4287, hsa-miR-4313, hsa-miR-432-5p, hsa-miR-4418, hsa-miR-4441, hsa-miR-4469, hsa-miR-4667-3p, hsa-miR-4668-5p, hsa-miR-4688, hsa-miR-4694-3p, hsa-miR-4721, hsa-miR-4761-3p, hsa-miR-4776-5p, hsa-miR-4793-5p, hsa-miR-486-3p, hsa-miR-497-5p, hsa-miR-509-3-5p, hsa-miR-509-5p, hsa-miR-5093, hsa-miR-512-5p, hsa-miR-5193, hsa-miR-5196-3p, hsa-miR-526b-5p,
hsa-miR-541-5p, hsa-miR-548c-3p, hsa-miR-5584-5p, hsa-miR-5702, hsa-miR-6079, hsa-miR-622, hsa-miR-627-5p, hsa-miR-651-3p, hsa-miR-671-5p, hsa-miR-6733-5p, hsa-miR-6734-5p, hsa-miR-6739-5p, hsa-miR-6743-5p, hsa-miR-6749-3p, hsa-miR-6754-5p, hsa-miR-6757-3p, hsa-miR-6807-3p, hsa-miR-6828-5p, hsa-miR-6834-5p, hsa-miR-6838-5p, hsa-miR-6887-3p, hsa-miR-7850-5p, hsa-miR-8081, hsa-miR-92a-3p, hsa-miR-937-5p,
hsa-miR-9500
